Keloid
Homo sapiens, Enrichr library DisGeNET

Set type: genes associated with a disease
Resource: https://www.disgenet.org

Genes (170):
ABCG2, ACTRT2, ADAM12, ADAM33, AGT, AKT1, ALB, ANGPT2, ANXA2, ANXA5, APC, ARHGDIA, ASAH1, ASPN, ATP7A, AVEN, BCL2, BGN, CACNA1G-AS1, CAMP, CAPG, CASP3, CASP8, CBR3, CCL2,
CCN2, CKAP4, CLIC1, COL11A1, COL18A1, COL1A1, COL1A2, COL3A1, COL5A1, COMP, COX8A, CRABP1, CREBBP, CTHRC1, CXCL1, CXCR2, CYBB, CYP3A4, DCN, DDR1, DFFA, DKK3, DPT, EGFR, EIF5A,
ELN, EP300, ERBB2, F2R, F2RL1, FASLG, FGF1, FGF2, FGFR2, FGG, FN1, FOXL2, FTH1, FTL, GAB1, GDF9, GLB1, HBD, HIF1A, HLA-DQA1, HLA-DQB1, HLA-DRB1, HSPB1, HSPB2, HSPB3,
IFNA2, IGF1, IGF1R, IGFBP3, IGFBP5, IGFBP7, IL11RA, IL1B, IL6, INHBA, JAG1, LGALS1, MARK2, MIF, MIR141, MIR21, MIR29A, MMP1, MMP13, MMP19, MMP3, MMP8, MMP9, MMRN1, MSC,
MYDGF, MYH14, MYH2, MYL6B, NEDD4, NR1I2, NR3C1, NRG1, PDGFA, PFN1, PHGDH, PHLPP2, PIK3CA, PIK3CB, PIK3CD, PIK3CG, PLG, POMC, PPARG, PRDX1, PRDX2, PTEN, PTGER2, PTK2B, PWAR1,
RAN, REN, ROS1, RPE65, RPS18, RRP1, RRP1B, S100A10, S100A4, S100A8, S100A9, SERPINB2, SERPINB5, SERPINE1, SERPINF1, SFN, SFRP1, SFRP2, SKOR1, SLC39A6, SLC52A1, SLC52A2, SMAD2, SMAD3, SMAD7,
SPAG11A, SPAG11B, STAT3, TAF8, TAGLN, TGFB1, TGFB2, TGFB3, TGFBI, TIMP1, TP53, TP63, TPM1, TPSB2, UVRAG, VCAN, VDR, VEGFA, VIM, VPS51
